Therapeutic Target Database, successful target

Drugs by highest clinical status
Approved: Amezinium (modulator); Propylhexedrine (modulator); Tetrahydrozoline (modulator); Rilmenidine (modulator); Dihydroergocristine (modulator); Brimonidine (modulator); Amosulalol (modulator); MOXONIDINE (inhibitor)
Phase 4: Xylometazoline (modulator)
Phase 3: IDAZOXAN HYDROCHLORIDE (modulator); TNX-102 (antagonist)
Phase 2: AGN-XX/YY (agonist); V-101 (agonist); BAY1193397 (antagonist); ORM-12741 (antagonist); Fadolmidine (agonist); MEDETOMIDINE (inhibitor)
Withdrawn from market: INDORAMIN (inhibitor)
Discontinued in Preregistration: Ecabapide (modulator)
Discontinued in Phase 3: FLUPAROXAN (modulator); Delequamine hydrochloride (modulator); NOLOMIROLE HYDROCHLORIDE (modulator)
Discontinued in Phase 2: SGB-1534 (modulator); MK-912 (antagonist); Deriglidole (modulator); JTH-601 (antagonist); GYKI-16084 (antagonist); NMI-870 (modulator); MAZAPERTINE (inhibitor)
Discontinued in Phase 1: GYKI-12743 (modulator)
Preclinical: 5-(N,N-hexamethylene)-amiloride (modulator (allosteric modulator))
Terminated: Midaglizole (modulator); A-75169 (modulator); F-14413 (antagonist); ARC239 (antagonist); SK&F-104078 (inhibitor); WB-4101 (inhibitor); SNAP-5089 (inhibitor); A-80426 (inhibitor)
Investigative: cirazoline (agonist); A61603 (agonist); 6-fluoro-noradrenaline (agonist); SKF 89748 (agonist); V-103 (modulator); ETHOXY-IDAZOXAN (modulator); amidephrine (agonist); indanidine (agonist); all-trans-4-oxo-retinoic acid (antagonist); [125I]BE-2254 (antagonist); Chloroethylclonidine (agonist); [125I]HEAT (agonist); [3H]MK-912 (antagonist); (1H-Benzoimidazol-5-yl)-(1H-imidazol-2-yl)-amine (inhibitor); 5-methylurapidil (antagonist); xylazine (agonist); (1H-Imidazol-2-yl)-quinoxalin-6-yl-amine (inhibitor); (S)-3-Methyl-1,2,3,4-tetrahydro-isoquinoline (inhibitor); 8-Methoxy-1,2,3,4-tetrahydro-benzo[h]isoquinoline (inhibitor); 1,2,3,4-tetrahydroisoquinoline (inhibitor); (3-Ethyl-indol-1-yl)-propyl-pyridin-4-yl-amine (inhibitor); C-(6-Methoxy-naphthalen-1-yl)-methylamine (inhibitor); PIPEROXAN (inhibitor); 1,2,3,4-Tetrahydro-benzo[h]isoquinolin-8-ol (inhibitor); MEZILAMINE (inhibitor); METHYLNORADRENALINE (inhibitor); GNF-PF-3878 (inhibitor); 5-Aminomethyl-naphthalen-2-ol (inhibitor); 2,3-Dihydro-1H-isoindole (inhibitor); C-Naphthalen-1-yl-methylamine (inhibitor); 1,2,3,4,5,6-Hexahydro-benzo[c]azocine (inhibitor); Butyl-indol-1-yl-pyridin-4-yl-amine (inhibitor); 6,7,8,9-Tetrahydro-5-thia-8-aza-benzocycloheptene (inhibitor); SK&F-64139 (inhibitor); Indol-1-yl-pyridin-4-yl-amine (inhibitor); (R)-3-Methyl-1,2,3,4-tetrahydro-isoquinoline (inhibitor); GNF-PF-2857 (inhibitor); 3-Fluoromethyl-1,2,3,4-tetrahydro-isoquinoline (inhibitor); Ethyl-indol-1-yl-pyridin-4-yl-amine (inhibitor); JP1302 (antagonist); 2,3,4,5-Tetrahydro-benzo[f][1,4]oxazepine (inhibitor); CONESSINE (inhibitor); 1,2,3,4,4a,5,10,10a-Octahydro-benzo[g]quinoline (inhibitor); (3-Methyl-indol-1-yl)-propyl-pyridin-4-yl-amine (inhibitor); 2,3,4,5-Tetrahydro-1H-benzo[c]azepine (inhibitor); 1,2,3,4-Tetrahydro-isoquinolin-7-ol (inhibitor); Indol-1-yl-methyl-pyridin-4-yl-amine (inhibitor); 3-Methoxymethyl-1,2,3,4-tetrahydro-isoquinoline (inhibitor); 2,3,4,5-Tetrahydro-1H-benzo[e][1,4]diazepine (inhibitor); SNAP-5150 (inhibitor); (2-Methyl-indol-1-yl)-propyl-pyridin-4-yl-amine (inhibitor); (1,2,3,4-Tetrahydro-isoquinolin-3-yl)-methanol (inhibitor); 3-Methyl-1,2,3,4-tetrahydro-isoquinoline (inhibitor); Indol-1-yl-prop-2-ynyl-pyridin-4-yl-amine (inhibitor); Tramazoline (inhibitor); Ciproxifan (antagonist); [3H]rauwolscine (antagonist); (2-Bromo-phenyl)-(1H-imidazol-2-yl)-amine (inhibitor); TRACIZOLINE (inhibitor); (2,6-Dichloro-phenyl)-(1H-imidazol-2-yl)-amine (inhibitor)
Investigative: S-34324 (inhibitor); 2-BFi (inhibitor); spiroxatrine (antagonist); TRYPTOLINE (inhibitor); 7-Methoxy-2,3,4,9-tetrahydro-1H-beta-carboline (inhibitor); piribedil (antagonist); [3H]RX821002 (antagonist); 1,2,3,4-Tetrahydro-pyrazino[1,2-a]indole (inhibitor); 4-(4-Methyl-indan-1-yl)-1H-imidazole (inhibitor); 4-(1-Naphthalen-1-yl-ethyl)-1H-imidazole (inhibitor); 1-((S)-2-aminopropyl)-1H-indazol-6-ol (inhibitor); R-226161 (inhibitor); (+/-)-nantenine (inhibitor)

Function: Alpha-2 adrenergic receptors mediate the catecholamine-induced inhibition of adenylate cyclase through the action of G proteins.
Class: GPCR rhodopsin
Synonyms: Subtype C4; Alpha-2CAR; Alpha-2C adrenoreceptor; Alpha-2C adrenoceptor; Alpha-2C adrenergic receptor; Alpha-2 adrenergic receptor subtype C4; ADRA2RL2; ADRA2L2
Gene: ADRA2C
Target: Adrenergic receptor alpha-2C (ADRA2C)
